microRNA set: midbrain-hindbrain boundary development (GO:0030917)
Species: Mus musculus
Database: miEAA, GO Annotations indirect mature

microRNAs (8):
- mmu-miR-124-5p
- mmu-miR-146a-5p
- mmu-miR-148a-3p
- mmu-miR-183-5p
- mmu-miR-19a-3p
- mmu-miR-19b-3p
- mmu-miR-30e-5p
- mmu-miR-98-5p
